Transcription factor: FOXK1 (forkhead box K1)
Species: Homo sapiens
Database: ChEA3, Enrichr query co-occurrence library
Content: the 300 genes that most often appear with the factor in gene lists submitted for enrichment analysis

Co-occurring genes (299):
PXDN NCOR2 NCOA3 HHAT PLEC NFIC BHLHE40 ZFHX3 TRAF3 AHNAK RREB1 IRS2 LRIG1 SMAD3 ZMIZ1 SH3PXD2A MYH9 CUX1 IGF1R GSE1 NFIA PDPK1 CTDSP2 HOOK2 ARID5B
FOXP1 FOXO3 TNRC18 PRRC2B TNRC6B LARP1 ARID1A TNS3 KLF13 CELSR1 SPTBN1 FASN MEF2D TRIO NFIX SRCAP RNASE12 RERE AGO2 ZFP36L1 FLNB CHD6 TLE3 LPP IRF2BP2
BCL9L PLPPR3 JUN NFIB NAV2 HDAC4 CHD7 MRTFA PIK3R1 ARID1B NAV1 RUNX1 RPTOR ZBTB7A EGR1 SRRM2 FOSL2 POLR1G MYC DNPEP DPYSL2 LMNA DDR2 SPEN NEDD4L
JARID2 PKN1 MELTF ANKRD11 TEAD1 SVIL SMAD7 MIDEAS SIPA1L3 HIPK2 MAD1L1 PLXNA1 ATXN1 WNK1 AKAP13 AGAP1 KDM6B CDK6 PITRM1 DAB2IP TNS1 AURKB HOOK1 AHDC1 PTP4A3
SLC7A5 KIF1B UBR4 DDIT4 EGFR ABR HMGA1 MACF1 KLF6 PRRC2A ZMYND8 IGF2R CIC PDE4D TTYH3 SERPINB8 FOXN3 KHSRP AUTS2 DST MARCKS ECE1 SLC7A1 RARA LRRFIP1
PRKCA MPRIP BCL6 CCND1 MED13L HSPB1 ETS1 CDKN1A NDRG1 PTPRF HUWE1 IRS1 FNDC3B FOXO1 PFKFB3 ABLIM1 KMT2A MAP1B TBL1XR1 RAPGEF1 KLF3 GNPDA1 SPRED2 NUMA1 TMPO
ASAP1 BRD4 RXRA CACNA1A CHD9 IQSEC1 AFF1 ITM2C ACTB RASA3 AFF4 BAZ2A WASF2 ETV6 ANXA2 MSI2 SMARCA4 EIF4B KLF4 DLEC1 ZFP36L2 HIVEP2 MKI67 IRF2BPL MLXIP
SMIM29 NR3C1 VCL ST3GAL1 CASZ1 PIGU HNRNPU ANK1 PRKCSH MNT CRIM1 PRKCE TCF7L2 DUSP12 CELF2 NOTCH2 HIVEP3 VGLL4 ABHD2 DYNC1H1 SLC38A2 SLC2A1 LMO7 UTRN ACTN1
C1D CDC42BPB DNMT3A KLF9 JUNB EFNA2 KIAA1217 NR2F2 PBX1 NOTCH1 CNOT12 CCND2 PALLD FOS AKAP12 CMIP CREBBP CHD4 TRRAP TACC2 ZC3H4 STAT3 NECTIN1 NFATC2 PRRC2C
FRMD4A MYO18A LRP5 LCOR PIEZO1 FZD9 RORA NR4A1 THRAP3 KMT2B TACC1 GATD3 BAIAP2 VIM PTPN14 MBNL1 SDK1 ATF7IP SGK1 PLXNA2 GATAD2B ACTN4 AAK1 MAP4K4 CHD3
TET3 ARID3A GATAD2A PKM MIDN SQSTM1 SP1 CHD2 HSPA8 STK10 PFKP EPAS1 FEM1C MYO10 LIMA1 RTN4 ATXN2L ADCY9 CD44 JUND DLGAP4 POLR1B FSCN1 HOOK3 GALNT2
TRIB1 ETS2 DIDO1 FLNA POLR2A FOXK2 SEC16A DHX8 TANC1 HSPG2 SIPA1L2 GRB10 BTG2 PITPNM2 CCDC6 KDM2A EIF4G1 CAMK2D BACH2 MTCL2 NUCKS1 FAT1 EEF2 EPHA2
